Organism: Homo sapiens
Source: MSigDB 2026.2.Hs, GO biological process

Members (90):
- ECE1 (endothelin converting enzyme 1)
- MYH3 (myosin heavy chain 3)
- TWIST1 (twist family bHLH transcription factor 1)
- HOXA11 (homeobox A11)
- CACNA1C (calcium voltage-gated channel subunit alpha1 C)
- MEGF8 (multiple EGF like domains 8)
- BMP4 (bone morphogenetic protein 4)
- TBX3 (T-box transcription factor 3)
- KAT2B (lysine acetyltransferase 2B)
- SOX9 (SRY-box transcription factor 9)
- SP9 (Sp9 transcription factor)
- CUL1 (cullin 1)
- TBX4 (T-box transcription factor 4)
- COMP (cartilage oligomeric matrix protein)
- ZNF219 (zinc finger protein 219)
- TFAP2B (transcription factor AP-2 beta)
- WNT3 (Wnt family member 3)
- RSPO2 (R-spondin 2)
- WNT7A (Wnt family member 7A)
- RARG (retinoic acid receptor gamma)
- GREM1 (gremlin 1, DAN family BMP antagonist)
- RBX1 (ring-box 1)
- ZBTB16 (zinc finger and BTB domain containing 16)
- AFF3 (ALF transcription elongation factor 3)
- WDPCP (WD repeat containing planar cell polarity effector)
- VPS54 (VPS54 subunit of GARP complex)
- PCSK5 (proprotein convertase subtilisin/kexin type 5)
- HDAC2 (histone deacetylase 2)
- LRP4 (LDL receptor related protein 4)
- NIPBL (NIPBL cohesin loading factor)
- SMAD4 (SMAD family member 4)
- TMEM107 (transmembrane protein 107)
- ZNRF3 (zinc and ring finger 3)
- KRT84 (keratin 84)
- ITGA6 (integrin subunit alpha 6)
- ZNF358 (zinc finger protein 358)
- NOG (noggin)
- CHD7 (chromodomain helicase DNA binding protein 7)
- PRICKLE1 (prickle planar cell polarity protein 1)
- DKK1 (dickkopf Wnt signaling pathway inhibitor 1)
- COL2A1 (collagen type II alpha 1 chain)
- TGFB2 (transforming growth factor beta 2)
- PTCH1 (patched 1)
- CREBBP (CREB binding lysine acetyltransferase)
- ZNF141 (zinc finger protein 141)
- KREMEN1 (kringle containing transmembrane protein 1)
- PLXNA2 (plexin A2)
- SHH (sonic hedgehog signaling molecule)
- TBX5 (T-box transcription factor 5)
- TAF10 (TATA-box binding protein associated factor 10)
- RSPO4 (R-spondin 4)
- ITGB4 (integrin subunit beta 4)
- KREMEN2 (kringle containing transmembrane protein 2)
- FBXW4 (F-box and WD repeat domain containing 4)
- SALL3 (spalt like transcription factor 3)
- ZIC3 (Zic family zinc finger 3)
- KDF1 (keratinocyte differentiation factor 1)
- IHH (Indian hedgehog signaling molecule)
- TBX2 (T-box transcription factor 2)
- FGFR2 (fibroblast growth factor receptor 2)
- LNPK (lunapark, ER junction formation factor)
- GPR161 (G protein-coupled receptor 161)
- COL3A1 (collagen type III alpha 1 chain)
- SKP1 (S-phase kinase associated protein 1)
- OSR2 (odd-skipped related transciption factor 2)
- SCX (scleraxis bHLH transcription factor)
- NPR2 (natriuretic peptide receptor 2)
- CYP26B1 (cytochrome P450 family 26 subfamily B member 1)
- IFT122 (intraflagellar transport 122)
- MSX1 (msh homeobox 1)
- OSR1 (odd-skipped related transcription factor 1)
- CIBAR1 (CBY1 interacting BAR domain containing 1)
- MBNL1 (muscleblind like splicing regulator 1)
- MUSTN1 (musculoskeletal, embryonic nuclear protein 1)
- NFIA (nuclear factor I A)
- PITX2 (paired like homeodomain 2)
- INTU (inturned planar cell polarity protein)
- TFAP2A (transcription factor AP-2 alpha)
- GLI3 (GLI family zinc finger 3)
- HDAC1 (histone deacetylase 1)
- SEMA3C (semaphorin 3C)
- IQCE (IQ motif containing E)
- SALL1 (spalt like transcription factor 1)
- SKI (SKI proto-oncogene)
- FERMT2 (FERM domain containing kindlin 2)
- CTNNB1 (catenin beta 1)
- SMOC1 (SPARC related modular calcium binding 1)
- MAP3K20 (mitogen-activated protein kinase kinase kinase 20)
- PITX1 (paired like homeodomain 1)
- KAT2A (lysine acetyltransferase 2A)

Gene list: GOBP_APPENDAGE_DEVELOPMENT
appendage development
Exact source: GO:0048736
